Disease: corticosteroid-binding globulin deficiency
Species: Homo sapiens
Database: Rat Genome Database disease ontology annotations
Description: An adrenal gland disease characterized by decreased levels of serum corticosteroid-binding globulin and cortisol, and in some cases hypo- or hypertension, and muscle fatigue that has material basis in heterozygous or homozygous mutation in the SERPINA6 gene on chromosome 14q32.
Identifier: DOID:0090030
Synonyms: CBG deficiency; Transcortin Deficiency
Parent terms: is a monogenic disease; is a Fatigue; is a adrenal gland disease
Evidence codes: EXP inferred from experiment; IAGP association of genotype and phenotype; ISS sequence or structural similarity

Genes annotated directly (1):
- SERPINA6 (serpin family A member 6): EXP from CTD; IAGP from ClinVar; IAGP from OMIM; 4 more
